ErbR-1 iModulon
Pseudomonas aeruginosa PAO1, iModulonDB, dataset precise411

Regulator: LldR or ErbR
Function: Pyrroloquinoline quinone biosynthesis
Category: Amino Acid and Nucleotide Biosynthesis
Overlap with the known regulon: precision 17%, recall 47%
Method: independent component analysis of an RNA expression compendium
Expression variance explained: 0.44%

Member genes:
- PA3568: propionyl-CoA synthetase [Lipid transport and metabolism]
- pntAB (PA0195.1): NAD(P) transhydrogenase subunit alpha [Energy production and conversion]
- mdcA (PA0208): malonate decarboxylase subunit alpha [Lipid transport and metabolism]
- glcB (PA0482): malate synthase G [Energy production and conversion]
- PA0483: acetyltransferase [Transcription]
- PA0742: hypothetical protein [Inorganic ion transport and metabolism]
- PA0789: amino acid permease [Amino acid transport and metabolism]
- PA0797: transcriptional regulator [Transcription]
- acsA (PA0887): acetyl-CoA synthetase [Lipid transport and metabolism]
- PA1333: hypothetical protein
- erbR (PA1978): glycerol metabolism activator [Transcription]
- pqqB (PA1986): coenzyme PQQ synthesis protein B [Function unknown]
- pqqC (PA1987): pyrroloquinoline-quinone synthase [Coenzyme transport and metabolism]
- pqqD (PA1988): coenzyme PQQ synthesis protein D [Function unknown]
- pqqE (PA1989): coenzyme PQQ synthesis protein E [Coenzyme transport and metabolism]
- pqqH (PA1990): peptidase [Amino acid transport and metabolism]
- idh (PA2624): isocitrate dehydrogenase [Energy production and conversion]
- PA2679: hypothetical protein [Secondary metabolites biosynthesis, transport, and catabolism]
- PA2746a: hypothetical protein
- sth (PA2991): soluble pyridine nucleotide transhydrogenase [Energy production and conversion]
- PA3038: porin [Function unknown]
- PA3231: hypothetical protein [Function unknown]
- PA3232: DNA polymerase III subunit epsilon [Replication, recombination and repair]
- PA3233: hypothetical protein [Signal transduction mechanisms]
- PA3234: acetate permease [Function unknown]
- PA3235: hypothetical protein [Function unknown]
- PA3270: hypothetical protein [Translation, ribosomal structure and biogenesis]
- PA3271: two-component sensor [Signal transduction mechanisms]
- PA3614: hypothetical protein [Translation, ribosomal structure and biogenesis]
- PA4198: acyl-CoA synthetase [Lipid transport and metabolism]
- PA4289: transporter [Inorganic ion transport and metabolism]
- PA4290: chemotaxis transducer [Cell motility]
- PA4604: hypothetical protein [Function unknown]
- PA4605: hypothetical protein [Function unknown]
- PA4606: hypothetical protein [Signal transduction mechanisms]
- mqoB (PA4640): malate:quinone oxidoreductase [Energy production and conversion]
- lldP (PA4770): L-lactate permease [Energy production and conversion]
- lldD (PA4771): L-lactate dehydrogenase [Energy production and conversion]
- fdnG (PA4812): formate dehydrogenase-O major subunit [Energy production and conversion]
- PA5046: malic enzyme [Energy production and conversion]
- argA (PA5204): N-acetylglutamate synthase [Amino acid transport and metabolism]
- PA5445: coenzyme A transferase [Energy production and conversion]
